GO term: pantothenate kinase activity
Species: Macaca mulatta
Database: Gene Ontology annotations
Description: Catalysis of the reaction: ATP + pantothenate = ADP + D-4'-phosphopantothenate.
Identifier: GO:0004594
Parent terms: is a kinase activity; is a phosphotransferase activity, alcohol group as acceptor
Aspect: molecular function
Evidence codes: IBA biological aspect of ancestor; IEA electronic annotation

Genes annotated directly (4):
- PANK1 (pantothenate kinase 1): enables, IEA; IBA
- PANK3 (pantothenate kinase 3): enables, IEA; IBA
- PANK2 (pantothenate kinase 2): enables, IBA; IEA
- PANK4 (pantothenate kinase 4 (inactive)): enables, IEA

Shown not to apply (1):
- PANK4 : enables, IBA
